microRNA set: GGGGAAA
Species: Mus musculus
Database: miEAA, miRBase Seed family mature

microRNAs (2):
- mmu-miR-3092-5p
- mmu-miR-7053-5p
